structural molecule activity (GO:0005198)
Homo sapiens, miEAA, GO Annotations indirect mature

microRNAs (982):
hsa-miR-143-3p hsa-miR-8064 hsa-miR-6805-3p hsa-miR-30c-5p hsa-miR-4761-5p hsa-miR-182-3p hsa-miR-9-5p hsa-miR-545-5p hsa-miR-5590-5p hsa-miR-6881-3p hsa-miR-484 hsa-miR-4789-5p hsa-miR-4689 hsa-miR-5699-3p hsa-miR-514a-5p hsa-miR-6835-3p hsa-miR-7156-3p hsa-miR-595 hsa-miR-1182 hsa-miR-488-3p hsa-miR-4719 hsa-miR-3170 hsa-miR-6832-5p hsa-miR-30e-5p hsa-miR-3126-5p
hsa-miR-186-5p hsa-miR-549a-3p hsa-miR-3180-5p hsa-miR-6848-5p hsa-miR-92a-1-5p hsa-miR-7159-3p hsa-miR-5703 hsa-miR-657 hsa-miR-185-5p hsa-miR-371b-3p hsa-miR-7162-3p hsa-miR-6758-5p hsa-miR-197-5p hsa-miR-211-5p hsa-miR-6870-5p hsa-miR-4326 hsa-miR-6790-3p hsa-miR-513c-3p hsa-miR-548aq-3p hsa-miR-100-5p hsa-miR-302e hsa-miR-548am-5p hsa-miR-145-5p hsa-miR-1305 hsa-miR-8084
hsa-miR-6866-5p hsa-miR-6753-3p hsa-miR-3622b-5p hsa-miR-6780a-3p hsa-miR-363-5p hsa-miR-362-3p hsa-miR-29a-3p hsa-let-7c-5p hsa-miR-890 hsa-miR-4688 hsa-miR-4698 hsa-miR-3664-3p hsa-miR-6729-3p hsa-miR-6133 hsa-miR-6722-3p hsa-miR-6889-3p hsa-miR-1281 hsa-miR-6862-5p hsa-miR-616-5p hsa-miR-455-3p hsa-miR-612 hsa-miR-138-2-3p hsa-miR-449b-5p hsa-miR-5192 hsa-miR-520e-3p
hsa-miR-221-5p hsa-miR-548w hsa-miR-16-5p hsa-miR-4667-5p hsa-miR-6762-3p hsa-miR-3130-3p hsa-miR-5706 hsa-miR-326 hsa-miR-3144-3p hsa-miR-1197 hsa-miR-5581-5p hsa-miR-4665-5p hsa-miR-6731-5p hsa-miR-25-3p hsa-miR-3122 hsa-miR-4683 hsa-miR-2114-5p hsa-miR-3612 hsa-miR-99a-3p hsa-miR-3194-3p hsa-miR-372-3p hsa-miR-519b-3p hsa-miR-6876-5p hsa-miR-5100 hsa-miR-5007-3p
hsa-miR-190a-3p hsa-miR-370-5p hsa-miR-4475 hsa-miR-6891-3p hsa-miR-548y hsa-miR-3666 hsa-miR-587 hsa-miR-6775-3p hsa-miR-192-5p hsa-miR-641 hsa-let-7c-3p hsa-miR-194-5p hsa-miR-3921 hsa-miR-130a-3p hsa-miR-449c-3p hsa-miR-3650 hsa-miR-135a-3p hsa-miR-6779-5p hsa-miR-1252-5p hsa-miR-6836-5p hsa-miR-5001-5p hsa-miR-4796-3p hsa-miR-6732-5p hsa-miR-548bb-3p hsa-miR-4253
hsa-miR-5094 hsa-miR-302c-5p hsa-miR-125a-3p hsa-miR-4487 hsa-miR-1913 hsa-miR-6771-5p hsa-miR-1273h-5p hsa-miR-4756-3p hsa-miR-1285-3p hsa-miR-6755-5p hsa-miR-20b-5p hsa-miR-330-5p hsa-miR-1908-5p hsa-let-7e-5p hsa-miR-4480 hsa-miR-4421 hsa-miR-4696 hsa-miR-569 hsa-miR-3123 hsa-miR-411-3p hsa-miR-6804-5p hsa-miR-4714-5p hsa-miR-6734-3p hsa-miR-30b-3p hsa-miR-6810-3p
hsa-miR-382-3p hsa-miR-182-5p hsa-miR-548x-3p hsa-miR-3125 hsa-miR-1204 hsa-miR-6734-5p hsa-miR-6843-3p hsa-miR-4460 hsa-miR-4284 hsa-miR-3681-3p hsa-miR-3667-5p hsa-miR-466 hsa-miR-378j hsa-miR-543 hsa-miR-1180-3p hsa-miR-1234-3p hsa-miR-4763-3p hsa-miR-4330 hsa-miR-449b-3p hsa-miR-30c-2-3p hsa-miR-30e-3p hsa-miR-3662 hsa-miR-659-3p hsa-miR-186-3p hsa-miR-6856-5p
hsa-miR-520f-3p hsa-miR-6844 hsa-miR-548d-5p hsa-miR-6796-5p hsa-miR-548az-5p hsa-miR-1287-3p hsa-miR-144-3p hsa-miR-6077 hsa-miR-6875-3p hsa-miR-3187-5p hsa-miR-1468-3p hsa-miR-4778-3p hsa-miR-6893-3p hsa-miR-200b-3p hsa-miR-7113-3p hsa-miR-3184-5p hsa-miR-1236-3p hsa-miR-302d-3p hsa-miR-766-5p hsa-miR-5194 hsa-miR-26b-5p hsa-miR-4649-3p hsa-miR-107 hsa-miR-661 hsa-miR-4498
hsa-miR-375-3p hsa-miR-6829-5p hsa-miR-23a-3p hsa-miR-650 hsa-miR-1249-5p hsa-miR-6748-5p hsa-miR-6837-5p hsa-miR-4471 hsa-miR-23b-3p hsa-miR-6884-5p hsa-miR-548ae-3p hsa-miR-548j-5p hsa-miR-10b-3p hsa-miR-769-5p hsa-miR-8055 hsa-miR-487a-3p hsa-miR-4639-3p hsa-miR-548n hsa-miR-6516-5p hsa-miR-203a-3p hsa-miR-297 hsa-miR-6846-5p hsa-let-7b-5p hsa-miR-525-5p hsa-miR-668-3p
hsa-miR-6804-3p hsa-miR-4716-5p hsa-miR-30d-3p hsa-miR-1255b-2-3p hsa-miR-1304-3p hsa-miR-6499-5p hsa-miR-7976 hsa-miR-26a-5p hsa-miR-5588-3p hsa-miR-4793-5p hsa-miR-548o-5p hsa-miR-6715b-3p hsa-miR-339-5p hsa-miR-149-3p hsa-miR-132-3p hsa-miR-32-5p hsa-miR-1237-5p hsa-miR-6793-3p hsa-miR-551b-3p hsa-miR-6801-3p hsa-miR-6791-5p hsa-miR-519d-5p hsa-miR-6756-5p hsa-miR-3151-5p hsa-miR-4452
hsa-miR-4510 hsa-miR-4476 hsa-miR-4297 hsa-miR-376c-3p hsa-miR-505-5p hsa-miR-15a-5p hsa-miR-1272 hsa-miR-6866-3p hsa-miR-6828-5p hsa-miR-196a-3p hsa-miR-5581-3p hsa-miR-298 hsa-miR-34a-5p hsa-miR-6743-5p hsa-miR-562 hsa-miR-373-3p hsa-miR-548ay-5p hsa-miR-4450 hsa-miR-4666b hsa-miR-2276-3p hsa-miR-29c-3p hsa-miR-3119 hsa-miR-3614-5p hsa-miR-128-3p hsa-miR-193b-5p
hsa-miR-486-5p hsa-miR-3148 hsa-miR-5692a hsa-miR-7150 hsa-miR-548ak hsa-miR-558 hsa-miR-208b-3p hsa-miR-4485-5p hsa-miR-10b-5p hsa-miR-6124 hsa-miR-1972 hsa-miR-7854-3p hsa-miR-3942-3p hsa-miR-6785-5p hsa-miR-491-5p hsa-miR-193b-3p hsa-miR-409-3p hsa-miR-92a-2-5p hsa-miR-19a-3p hsa-miR-520a-3p hsa-miR-5047 hsa-miR-6834-5p hsa-miR-134-5p hsa-miR-3180 hsa-miR-1266-5p
hsa-miR-217-5p hsa-miR-3134 hsa-miR-3929 hsa-miR-4534 hsa-miR-4293 hsa-miR-625-5p hsa-miR-6868-5p hsa-miR-548aa hsa-miR-181b-5p hsa-miR-509-3-5p hsa-miR-8085 hsa-miR-483-3p hsa-miR-181d-5p hsa-miR-3646 hsa-miR-6081 hsa-miR-5189-3p hsa-miR-4638-5p hsa-miR-5587-5p hsa-miR-214-3p hsa-miR-600 hsa-miR-6780a-5p hsa-miR-320c hsa-miR-4640-5p hsa-miR-3165 hsa-let-7g-3p
hsa-miR-125b-2-3p hsa-miR-4768-3p hsa-miR-6760-5p hsa-miR-519e-5p hsa-miR-449c-5p hsa-miR-181a-5p hsa-miR-939-3p hsa-miR-3663-5p hsa-miR-373-5p hsa-miR-3178 hsa-miR-4660 hsa-miR-6508-3p hsa-miR-1245b-3p hsa-miR-8089 hsa-miR-98-5p hsa-miR-636 hsa-miR-3118 hsa-miR-6857-5p hsa-miR-4736 hsa-miR-2682-5p hsa-miR-218-1-3p hsa-miR-93-3p hsa-miR-99b-5p hsa-miR-510-3p hsa-miR-153-5p
hsa-miR-4451 hsa-miR-450a-1-3p hsa-miR-196a-5p hsa-miR-889-5p hsa-miR-544b hsa-miR-4635 hsa-miR-1193 hsa-miR-3605-5p hsa-miR-1275 hsa-miR-7157-3p hsa-miR-3180-3p hsa-miR-4433b-3p hsa-miR-4708-3p hsa-miR-6765-5p hsa-miR-744-5p hsa-miR-4724-5p hsa-miR-6832-3p hsa-miR-3160-3p hsa-miR-423-5p hsa-miR-320d hsa-miR-154-5p hsa-miR-4760-3p hsa-miR-552-3p hsa-miR-4728-3p hsa-miR-4295
hsa-miR-660-3p hsa-miR-383-5p hsa-miR-1253 hsa-miR-4483 hsa-miR-4453 hsa-miR-223-5p hsa-miR-130b-3p hsa-miR-6750-5p hsa-miR-340-3p hsa-miR-18a-5p hsa-miR-548e-5p hsa-miR-548aj-3p hsa-miR-4511 hsa-miR-4457 hsa-miR-3667-3p hsa-miR-676-3p hsa-miR-367-3p hsa-miR-125b-1-3p hsa-miR-4436b-5p hsa-miR-887-5p hsa-miR-6839-5p hsa-miR-548z hsa-miR-3934-5p hsa-miR-429 hsa-miR-651-3p
hsa-miR-619-5p hsa-miR-6882-3p hsa-miR-3678-3p hsa-miR-23c hsa-miR-5697 hsa-miR-503-5p hsa-miR-204-3p hsa-miR-4721 hsa-miR-136-5p hsa-miR-548c-5p hsa-miR-296-3p hsa-miR-1914-3p hsa-miR-4645-5p hsa-miR-4499 hsa-miR-324-5p hsa-miR-6770-5p hsa-miR-5690 hsa-miR-4282 hsa-miR-6888-5p hsa-miR-4662b hsa-miR-601 hsa-miR-1229-5p hsa-miR-25-5p hsa-miR-656-3p hsa-miR-6851-5p
hsa-miR-762 hsa-miR-1291 hsa-miR-4653-5p hsa-miR-5693 hsa-miR-4671-3p hsa-miR-6079 hsa-miR-130b-5p hsa-miR-6738-5p hsa-miR-6827-3p hsa-miR-302d-5p hsa-miR-3617-5p hsa-miR-518c-5p hsa-miR-6867-5p hsa-miR-3196 hsa-miR-199a-3p hsa-miR-4687-3p hsa-miR-4766-5p hsa-miR-377-3p hsa-miR-548am-3p hsa-miR-412-3p hsa-miR-328-3p hsa-miR-378a-5p hsa-miR-17-5p hsa-miR-4418 hsa-miR-196b-5p
hsa-miR-526b-3p hsa-miR-188-5p hsa-miR-29b-3p hsa-miR-140-3p hsa-miR-4726-5p hsa-miR-4308 hsa-miR-6766-5p hsa-miR-4446-3p hsa-miR-195-3p hsa-miR-5189-5p hsa-miR-5186 hsa-miR-383-3p hsa-miR-512-3p hsa-miR-1279 hsa-miR-3672 hsa-miR-3941 hsa-miR-3915 hsa-miR-195-5p hsa-miR-34b-3p hsa-miR-4714-3p hsa-miR-335-5p hsa-miR-3974 hsa-miR-203b-5p hsa-miR-675-5p hsa-miR-122b-5p
hsa-miR-4481 hsa-miR-513a-3p hsa-miR-218-5p hsa-miR-8073 hsa-miR-6515-5p hsa-miR-6808-5p hsa-miR-6792-3p hsa-miR-6859-5p hsa-miR-4742-3p hsa-miR-550b-3p hsa-miR-1301-3p hsa-miR-6089 hsa-miR-939-5p hsa-miR-652-3p hsa-miR-7111-3p hsa-miR-615-3p hsa-miR-6778-3p hsa-miR-101-3p hsa-miR-7847-3p hsa-miR-6854-5p hsa-miR-93-5p hsa-miR-200c-3p hsa-miR-301b-3p hsa-miR-6794-3p hsa-miR-6072
hsa-miR-3128 hsa-miR-1224-3p hsa-miR-8485 hsa-miR-4488 hsa-miR-942-5p hsa-miR-4473 hsa-miR-6780b-3p hsa-miR-640 hsa-miR-103a-3p hsa-miR-4314 hsa-miR-6883-5p hsa-miR-663b hsa-miR-6860 hsa-miR-548g-3p hsa-miR-5698 hsa-miR-205-3p hsa-miR-6134 hsa-miR-6811-5p hsa-miR-4700-5p hsa-miR-199a-5p hsa-miR-2355-3p hsa-miR-302b-3p hsa-miR-5691 hsa-miR-1911-3p hsa-miR-1185-5p
hsa-miR-208a-3p hsa-miR-221-3p hsa-miR-6758-3p hsa-miR-138-5p hsa-miR-5008-5p hsa-miR-5010-3p hsa-miR-148b-3p hsa-miR-6769a-5p hsa-miR-877-5p hsa-miR-539-3p hsa-miR-10a-5p hsa-miR-4691-5p hsa-miR-7153-3p hsa-miR-4463 hsa-miR-202-3p hsa-miR-544a hsa-miR-6512-3p hsa-miR-3145-3p hsa-miR-613 hsa-miR-4495 hsa-miR-6742-5p hsa-miR-548ap-3p hsa-miR-520c-3p hsa-miR-4767 hsa-miR-6807-3p
hsa-miR-3618 hsa-miR-15a-3p hsa-miR-6878-5p hsa-miR-1286 hsa-miR-597-5p hsa-miR-4529-5p hsa-miR-4290 hsa-miR-6855-5p hsa-miR-4311 hsa-miR-6749-3p hsa-miR-130a-5p hsa-miR-7151-3p hsa-miR-4663 hsa-miR-6720-5p hsa-miR-6127 hsa-miR-379-3p hsa-miR-4429 hsa-miR-4789-3p hsa-miR-623 hsa-miR-127-5p hsa-miR-4775 hsa-miR-30d-5p hsa-miR-6499-3p hsa-miR-760 hsa-miR-548aq-5p
hsa-miR-4782-5p hsa-miR-1322 hsa-miR-1-5p hsa-miR-92b-3p hsa-miR-154-3p hsa-miR-363-3p hsa-miR-6840-5p hsa-miR-3689a-3p hsa-miR-320b hsa-miR-3155a hsa-miR-574-5p hsa-miR-1304-5p hsa-miR-5011-5p hsa-miR-1-3p hsa-miR-6816-5p hsa-miR-193a-3p hsa-miR-4447 hsa-miR-6892-5p hsa-miR-520b-3p hsa-miR-583 hsa-miR-4732-5p hsa-miR-708-5p hsa-miR-3192-5p hsa-miR-4646-5p hsa-miR-7112-5p
hsa-miR-513b-5p hsa-miR-548ad-5p hsa-miR-6513-5p hsa-miR-21-5p hsa-miR-4525 hsa-miR-7111-5p hsa-miR-1297 hsa-miR-301a-3p hsa-miR-493-3p hsa-miR-197-3p hsa-miR-4780 hsa-miR-139-5p hsa-miR-4753-3p hsa-miR-519c-3p hsa-miR-377-5p hsa-miR-4728-5p hsa-miR-1247-3p hsa-miR-206 hsa-miR-921 hsa-miR-34c-5p hsa-miR-5695 hsa-miR-371b-5p hsa-miR-1825 hsa-miR-5003-3p hsa-miR-561-5p
hsa-miR-4465 hsa-miR-1277-5p hsa-miR-99b-3p hsa-miR-4426 hsa-miR-6818-5p hsa-miR-4252 hsa-miR-4472 hsa-miR-935 hsa-miR-4466 hsa-miR-4793-3p hsa-miR-5008-3p hsa-miR-3689c hsa-miR-485-5p hsa-miR-6130 hsa-miR-4745-5p hsa-miR-5694 hsa-miR-6864-3p hsa-miR-378g hsa-miR-4531 hsa-miR-147a hsa-miR-4735-5p hsa-miR-4647 hsa-miR-378c hsa-miR-7107-3p hsa-miR-889-3p
hsa-miR-18a-3p hsa-miR-590-3p hsa-miR-627-3p hsa-miR-6890-5p hsa-miR-8082 hsa-miR-33a-3p hsa-miR-181c-5p hsa-miR-873-5p hsa-miR-6165 hsa-miR-6858-5p hsa-miR-548ah-3p hsa-miR-6745 hsa-miR-6788-5p hsa-miR-4723-5p hsa-miR-3713 hsa-miR-3937 hsa-miR-200a-3p hsa-miR-183-5p hsa-miR-6894-5p hsa-miR-127-3p hsa-miR-140-5p hsa-miR-506-3p hsa-miR-28-3p hsa-miR-3175 hsa-miR-142-3p
hsa-miR-505-3p hsa-miR-27a-3p hsa-miR-124-3p hsa-miR-3936 hsa-miR-3689d hsa-miR-34b-5p hsa-miR-18b-5p hsa-miR-1225-5p hsa-miR-548t-5p hsa-miR-548as-5p hsa-miR-3652 hsa-miR-6718-5p hsa-miR-5010-5p hsa-miR-548t-3p hsa-miR-6801-5p hsa-miR-548b-5p hsa-miR-4699-5p hsa-miR-6083 hsa-miR-5681a hsa-miR-6761-5p hsa-miR-6879-3p hsa-miR-3133 hsa-miR-1207-5p hsa-miR-1293 hsa-miR-1229-3p
hsa-miR-6816-3p hsa-miR-4486 hsa-miR-135a-5p hsa-miR-16-1-3p hsa-miR-4699-3p hsa-miR-6769b-5p hsa-miR-6753-5p hsa-miR-658 hsa-miR-137-3p hsa-miR-6778-5p hsa-miR-15b-5p hsa-miR-548ac hsa-miR-204-5p hsa-miR-30b-5p hsa-miR-511-3p hsa-miR-6781-3p hsa-miR-567 hsa-miR-7160-5p hsa-miR-4697-5p hsa-miR-376a-5p hsa-miR-524-5p hsa-miR-485-3p hsa-miR-4251 hsa-miR-548ab hsa-miR-548h-5p
hsa-miR-644a hsa-miR-6821-3p hsa-miR-3621 hsa-miR-4478 hsa-miR-329-3p hsa-miR-302c-3p hsa-miR-5193 hsa-miR-338-3p hsa-miR-4786-5p hsa-miR-625-3p hsa-miR-575 hsa-miR-548av-3p hsa-miR-5701 hsa-miR-940 hsa-miR-509-5p hsa-miR-4693-3p hsa-miR-3132 hsa-miR-548ar-5p hsa-miR-3116 hsa-miR-4772-3p hsa-miR-515-5p hsa-miR-4329 hsa-miR-620 hsa-miR-653-3p hsa-miR-382-5p
hsa-miR-3913-5p hsa-miR-6129 hsa-miR-20a-5p hsa-miR-4538 hsa-miR-32-3p hsa-miR-8086 hsa-miR-6848-3p hsa-miR-545-3p hsa-miR-548h-3p hsa-miR-513a-5p hsa-miR-192-3p hsa-miR-574-3p hsa-miR-4482-3p hsa-miR-4254 hsa-miR-4422 hsa-miR-211-3p hsa-miR-759 hsa-miR-4430 hsa-miR-766-3p hsa-miR-4646-3p hsa-miR-548au-3p hsa-miR-410-3p hsa-miR-1248 hsa-miR-1208 hsa-miR-2682-3p
hsa-miR-765 hsa-miR-486-3p hsa-miR-2053 hsa-miR-24-3p hsa-miR-6131 hsa-miR-2467-3p hsa-miR-6073 hsa-miR-8059 hsa-miR-6825-5p hsa-miR-216a-3p hsa-miR-4711-5p hsa-miR-580-3p hsa-miR-380-3p hsa-miR-764 hsa-miR-744-3p hsa-miR-6796-3p hsa-miR-4720-3p hsa-miR-4753-5p hsa-miR-7107-5p hsa-miR-520d-5p hsa-miR-3916 hsa-miR-3163 hsa-miR-4292 hsa-miR-3152-3p hsa-miR-675-3p
hsa-miR-125b-5p hsa-miR-215-5p hsa-miR-4505 hsa-miR-6737-3p hsa-miR-6852-5p hsa-miR-6741-3p hsa-miR-548l hsa-miR-4673 hsa-miR-151a-3p hsa-miR-92a-3p hsa-miR-378a-3p hsa-miR-1270 hsa-miR-655-5p hsa-miR-3155b hsa-miR-371a-5p hsa-miR-1827 hsa-miR-4766-3p hsa-miR-4802-5p hsa-miR-6506-5p hsa-miR-4684-5p hsa-miR-1307-3p hsa-miR-3135b hsa-miR-3065-5p hsa-miR-510-5p hsa-miR-4802-3p
hsa-miR-7974 hsa-miR-877-3p hsa-miR-3911 hsa-miR-30c-1-3p hsa-miR-449a hsa-miR-1276 hsa-miR-4492 hsa-miR-3143 hsa-miR-7703 hsa-miR-6752-5p hsa-miR-1909-3p hsa-miR-320a-3p hsa-miR-548ae-5p hsa-miR-605-3p hsa-miR-129-5p hsa-miR-199b-5p hsa-miR-4799-5p hsa-miR-4448 hsa-miR-3924 hsa-miR-6505-5p hsa-miR-150-5p hsa-miR-6511b-5p hsa-miR-7106-5p hsa-miR-7113-5p hsa-miR-155-5p
hsa-miR-548c-3p hsa-miR-370-3p hsa-miR-493-5p hsa-miR-6760-3p hsa-miR-421 hsa-miR-1343-5p hsa-miR-3688-3p hsa-miR-106a-5p hsa-miR-324-3p hsa-miR-6890-3p hsa-miR-8077 hsa-miR-4310 hsa-miR-7157-5p hsa-miR-6747-5p hsa-miR-106b-5p hsa-miR-1295a hsa-miR-6799-5p hsa-miR-7705 hsa-miR-222-3p hsa-miR-6504-3p hsa-miR-539-5p hsa-miR-586 hsa-miR-607 hsa-miR-411-5p hsa-miR-6748-3p
hsa-miR-4443 hsa-miR-144-5p hsa-miR-4722-5p hsa-miR-7977 hsa-miR-874-5p hsa-miR-4516 hsa-miR-4709-3p hsa-miR-6873-5p hsa-miR-433-5p hsa-miR-3945 hsa-miR-302b-5p hsa-miR-7152-3p hsa-miR-6797-5p hsa-miR-519a-3p hsa-miR-30a-5p hsa-miR-6842-5p hsa-miR-4676-5p hsa-let-7a-2-3p hsa-miR-30a-3p hsa-miR-6721-5p hsa-miR-27b-3p hsa-miR-548bb-5p hsa-miR-99a-5p hsa-miR-5011-3p hsa-miR-3174
hsa-miR-6869-5p hsa-miR-5787 hsa-miR-1909-5p hsa-miR-553 hsa-miR-665 hsa-miR-519d-3p hsa-miR-6858-3p hsa-miR-559 hsa-miR-3919 hsa-miR-1224-5p hsa-miR-5587-3p hsa-miR-8063 hsa-miR-6086 hsa-miR-548d-3p hsa-miR-6773-3p hsa-miR-4659a-3p hsa-miR-4668-5p hsa-miR-548au-5p hsa-miR-6822-5p hsa-miR-4735-3p hsa-miR-146a-5p hsa-miR-3065-3p hsa-miR-4455 hsa-miR-4662a-5p hsa-miR-2392
hsa-miR-125a-5p hsa-miR-141-3p hsa-miR-3200-3p hsa-miR-500a-3p hsa-miR-6893-5p hsa-miR-3613-3p hsa-miR-6815-3p hsa-miR-1233-5p hsa-miR-508-5p hsa-miR-4328 hsa-miR-4518 hsa-miR-3689b-3p hsa-miR-331-3p hsa-miR-6746-5p hsa-miR-548p hsa-miR-3928-3p hsa-miR-135b-5p hsa-miR-7845-5p hsa-miR-8076 hsa-miR-4685-5p hsa-miR-6132 hsa-miR-338-5p hsa-miR-4733-3p hsa-miR-3679-5p hsa-miR-4643
hsa-miR-520a-5p hsa-miR-4434 hsa-miR-548a-5p hsa-miR-603 hsa-miR-330-3p hsa-miR-183-3p hsa-miR-7-5p hsa-miR-4755-3p hsa-miR-548i hsa-miR-4659b-3p hsa-miR-4528 hsa-miR-454-3p hsa-miR-149-5p hsa-miR-302a-3p hsa-miR-7110-5p hsa-miR-548j-3p hsa-miR-369-3p hsa-miR-4778-5p hsa-miR-8069 hsa-miR-3606-3p hsa-miR-372-5p hsa-miR-19b-3p hsa-miR-548ap-5p hsa-miR-4303 hsa-miR-122-5p
hsa-miR-7112-3p hsa-miR-520d-3p hsa-miR-145-3p hsa-miR-381-3p hsa-miR-432-5p hsa-miR-6875-5p hsa-miR-4506
